# mannan endo-1,6-alpha-mannosidase activity

Organism: Macaca mulatta
Source: Gene Ontology annotations
Aspect: molecular function
Evidence codes: IEA electronic annotation

Catalysis of the random hydrolysis of (1->6)-alpha-D-mannosidic linkages in unbranched (1->6)-mannans.

Genes annotated directly (1):
- MAN2B2 (mannosidase alpha class 2B member 2): enables, IEA

Identifier: GO:0008496
Synonyms: endo-alpha-D-mannosidase activity
Parent terms: is a alpha-mannosidase activity
